GO term: xyloglucan metabolic process
Species: Pseudomonas aeruginosa PAO1
Database: Gene Ontology annotations
Description: The chemical reactions and pathways involving xyloglucan, the cross-linking glycan composed of (1->4)-beta-D-glucan backbone substituted at regular intervals with beta-D-xylosyl-(1->6) residues, which is present in the primary cell wall of most higher plants.
Identifier: GO:0010411
Synonyms: xyloglucan metabolism
Parent terms: is a glucan metabolic process
Aspect: biological process
Evidence codes: IBA biological aspect of ancestor

Genes annotated directly (1):
- PA1356 (hypothetical protein): involved in, IBA
